GO0048546 digestive tract morphogenesis
Homo sapiens, miEAA, miRWalk GO mature

microRNAs (75):
- hsa-miR-34b-3p
- hsa-let-7b-5p
- hsa-miR-15b-5p
- hsa-miR-29b-3p
- hsa-miR-519c-3p
- hsa-miR-133a-3p
- hsa-miR-128-3p
- hsa-miR-124-3p
- hsa-miR-21-5p
- hsa-miR-16-5p
- hsa-miR-34b-5p
- hsa-miR-7-5p
- hsa-miR-346
- hsa-miR-542-5p
- hsa-miR-27a-3p
- hsa-miR-375-3p
- hsa-miR-182-5p
- hsa-miR-181b-5p
- hsa-miR-20b-5p
- hsa-miR-200b-3p
- hsa-miR-30a-5p
- hsa-miR-215-5p
- hsa-miR-196b-5p
- hsa-miR-1-3p
- hsa-miR-106b-3p
- hsa-miR-155-5p
- hsa-miR-107
- hsa-miR-143-3p
- hsa-miR-186-5p
- hsa-miR-24-2-5p
- hsa-miR-451a
- hsa-miR-199b-5p
- hsa-miR-133b
- hsa-miR-29a-3p
- hsa-miR-365a-3p
- hsa-let-7a-5p
- hsa-miR-92a-3p
- hsa-miR-122-5p
- hsa-miR-148a-3p
- hsa-miR-181a-5p
- hsa-miR-136-5p
- hsa-miR-34a-5p
- hsa-miR-17-5p
- hsa-miR-630
- hsa-miR-218-5p
- hsa-miR-429
- hsa-miR-153-3p
- hsa-miR-195-5p
- hsa-miR-193a-5p
- hsa-miR-200c-3p
- hsa-miR-326
- hsa-miR-33a-5p
- hsa-miR-96-5p
- hsa-miR-192-5p
- hsa-miR-205-5p
- hsa-miR-324-5p
- hsa-miR-18a-5p
- hsa-miR-3200-3p
- hsa-miR-26b-5p
- hsa-miR-449a
- hsa-miR-29c-3p
- hsa-miR-15a-5p
- hsa-miR-146a-5p
- hsa-miR-138-5p
- hsa-miR-34c-5p
- hsa-miR-181d-5p
- hsa-miR-424-5p
- hsa-miR-301b-3p
- hsa-miR-296-5p
- hsa-miR-103a-3p
- hsa-miR-20a-5p
- hsa-miR-204-5p
- hsa-miR-335-5p
- hsa-miR-125b-5p
- hsa-miR-181c-5p
